# transcription factor TFIIA complex

Organism: Candidozyma auris
Source: Gene Ontology annotations
Aspect: cellular component
Evidence codes: IEA electronic annotation

A component of the transcription machinery of RNA Polymerase II. In humans, TFIIA is a heterotrimer composed of an alpha (P35), beta (P19) and gamma subunits (P12).

Genes annotated directly (2):
- CJI97_001179: part of, IEA
- CJI97_005318: part of, IEA

Identifier: GO:0005672
Parent terms: is a RNA polymerase II transcription regulator complex; part of RNA polymerase II, holoenzyme
